# cerebral cortex radially oriented cell migration

Organism: Homo sapiens
Source: Gene Ontology annotations
Aspect: biological process
Evidence codes: IEA electronic annotation; ISS sequence or structural similarity

The migration of cells in the developing cerebral cortex in which cells move from the ventricular and/or subventricular zone toward the surface of the brain.

Genes annotated directly (1):
- LHX6 (LIM homeobox 6): involved in, ISS

Genes annotated directly: involved in, IEA (4):
CDK5R1 DISC1 DIXDC1 NDEL1

Further genes annotated to more specific terms (19):
SUN2, DAB1, MBOAT7, DAB2IP, ADAT2, COL3A1, LRP8, LAMB1, SOCS7, SRGAP2C, PAFAH1B1, ADAT3, SUN1, RTN4, ZMIZ1, P2RY12, SRGAP2, RELN, ADGRG1

Identifier: GO:0021799
Parent terms: is a cerebral cortex cell migration
Child terms with annotated genes: cerebral cortex radial glia-guided migration (20)
